Demyelinating Diseases
Homo sapiens, Comparative Toxicogenomics Database

Identifier: MESH:D003711

Therapeutic target genes (2):
- IGF1 (insulin like growth factor 1): PMID 9452187
- SIRT1 (sirtuin 1): PMID 23547115

Marker or mechanism genes (7):
- MAT1A (methionine adenosyltransferase 1A): PMID 8770875
- MBP (myelin basic protein): PMID 2580064
- MOG (myelin oligodendrocyte glycoprotein): PMID 23360710, 23547115
- PMP22 (peripheral myelin protein 22): PMID 20739560
- PRRX1 (paired related homeobox 1): PMID 30566868
- QKI (QKI, KH domain containing RNA binding): PMID 16245024
- TP53 (tumor protein p53): PMID 18550754
